# abnormal chromosome morphology, single irregular mass

Organism: Schizosaccharomyces pombe
Source: PomBase single-locus phenotype annotations

A physical cellular phenotype observed in the vegetative growth phase of the life cycle in which chromosomes form a single, irregularly-shaped mass in the nucleus.

Genes whose perturbation gives this phenotype (1):
- tbf1 (DNA-binding factor Trf1): tbf1delta (deletion, microscopy) PMID:19074598

Identifier: FYPO:0002007
Synonyms: abnormal chromosome morphology, single irregular mass during vegetative growth
Parent terms: is a abnormal chromosome morphology during vegetative growth
